# Chromosome 8

Organism: Homo sapiens
Source: miEAA, miRBase Chromosomes mature

microRNAs (128):
- hsa-miR-10400-3p
- hsa-miR-10400-5p
- hsa-miR-1204
- hsa-miR-1205
- hsa-miR-1206
- hsa-miR-1207-3p
- hsa-miR-1207-5p
- hsa-miR-1208
- hsa-miR-12123
- hsa-miR-1234-3p
- hsa-miR-124-3p
- hsa-miR-124-5p
- hsa-miR-1302
- hsa-miR-1322
- hsa-miR-151a-3p
- hsa-miR-151a-5p
- hsa-miR-2052
- hsa-miR-2053
- hsa-miR-30b-3p
- hsa-miR-30b-5p
- hsa-miR-30d-3p
- hsa-miR-30d-5p
- hsa-miR-3148
- hsa-miR-3149
- hsa-miR-3150a-3p
- hsa-miR-3150a-5p
- hsa-miR-3150b-3p
- hsa-miR-3150b-5p
- hsa-miR-3151-3p
- hsa-miR-3151-5p
- hsa-miR-320a-3p
- hsa-miR-320a-5p
- hsa-miR-3610
- hsa-miR-3622a-3p
- hsa-miR-3622a-5p
- hsa-miR-3622b-3p
- hsa-miR-3622b-5p
- hsa-miR-3674
- hsa-miR-3686
- hsa-miR-378d
- hsa-miR-383-3p
- hsa-miR-383-5p
- hsa-miR-3926
- hsa-miR-4286
- hsa-miR-4287
- hsa-miR-4288
- hsa-miR-4469
- hsa-miR-4470
- hsa-miR-4471
- hsa-miR-4472
- hsa-miR-4659a-3p
- hsa-miR-4659a-5p
- hsa-miR-4659b-3p
- hsa-miR-4659b-5p
- hsa-miR-4660
- hsa-miR-4661-3p
- hsa-miR-4661-5p
- hsa-miR-4662a-3p
- hsa-miR-4662a-5p
- hsa-miR-4662b
- hsa-miR-4663
- hsa-miR-4664-3p
- hsa-miR-4664-5p
- hsa-miR-486-3p
- hsa-miR-486-5p
- hsa-miR-5194
- hsa-miR-548a-3p
- hsa-miR-548a-5p
- hsa-miR-548aa
- hsa-miR-548ao-3p
- hsa-miR-548ao-5p
- hsa-miR-548az-3p
- hsa-miR-548az-5p
- hsa-miR-548d-3p
- hsa-miR-548d-5p
- hsa-miR-548h-3p
- hsa-miR-548h-5p
- hsa-miR-548i
- hsa-miR-548v
- hsa-miR-5680
- hsa-miR-5681a
- hsa-miR-5681b
- hsa-miR-5692a
- hsa-miR-5708
- hsa-miR-596
- hsa-miR-597-3p
- hsa-miR-597-5p
- hsa-miR-598-3p
- hsa-miR-598-5p
- hsa-miR-599
- hsa-miR-661
- hsa-miR-6841-3p
- hsa-miR-6841-5p
- hsa-miR-6842-3p
- hsa-miR-6842-5p
- hsa-miR-6843-3p
- hsa-miR-6844
- hsa-miR-6845-3p
- hsa-miR-6845-5p
- hsa-miR-6846-3p
- hsa-miR-6846-5p
- hsa-miR-6847-3p
- hsa-miR-6847-5p
- hsa-miR-6848-3p
- hsa-miR-6848-5p
- hsa-miR-6849-3p
- hsa-miR-6849-5p
- hsa-miR-6850-3p
- hsa-miR-6850-5p
- hsa-miR-6876-3p
- hsa-miR-6876-5p
- hsa-miR-6893-3p
- hsa-miR-6893-5p
- hsa-miR-7112-3p
- hsa-miR-7112-5p
- hsa-miR-7160-3p
- hsa-miR-7160-5p
- hsa-miR-7705
- hsa-miR-7848-3p
- hsa-miR-8055
- hsa-miR-8084
- hsa-miR-875-3p
- hsa-miR-875-5p
- hsa-miR-937-3p
- hsa-miR-937-5p
- hsa-miR-939-3p
- hsa-miR-939-5p
- hsa-miR-9903
